Elf1 (E74 like ETS transcription factor 1)
Mus musculus, ChIP-Atlas target genes

Method: ChIP-seq peaks within 1 kb of the transcription start site, averaged over public experiments; at most 1,000 genes are listed

Genes ranked by mean peak score (1000):
Dynlt2a2, Dynlt2a3, Tcte3, Ermardl2, Ermardl1, Ermard, Mterf1a, Sec31a, Mterf1b, Hjurp, A730008H23Rik, Eif2s1, Atp6v1d, Tfip11, Arb2a, Slx9, Ubxn1, Tatdn1, Ndufb9, Sec61a1, Atg7, Zfpl1, Cdca5, Ciao3, Nadsyn1,
Dhcr7, Mien1, Kifc1, Trnt1, Sf3b5, Haus6, Ddit3, Edem2, Unc50, Coa5, Vps4b, Slc38a10, Rab18, Tssk6, Ndufa13, Skic2, Nelfe, Palb2, Icmt, Dctn5, Gars1, Dguok, Rpl27, Cox18, Wdr27,
1600012H06Rik, Tomm7, Cd2bp2, Tfg, Trmt6, Mcm8, Slc29a3, Slx1b, Bola2, Ep400, Rtf2, Zc3h3, Gpatch2l, Ing4, Wdhd1, Socs4, Zfp180, Hps5, Gtf2h1, Ddx24, Leng8, Hgs, Arl16, Uvssa, Fbxw2,
Spdye4b, Rbak, Rps12, Man1b1, Epn1, Sft2d1, Vta1, Cox5b, Phospho2, Cfap210, Ldah, Kifc5b, Zfp384, Trmt44, Rapgef6, Rad21, Taf12, Snrpc, Gtf2h3, Eif2b1, Secisbp2, Vps41, Cfap410, BC031181, Zfp513,
Tmem198b, Dnajc14, Tedc1, Fam219a, Dnai1, Exoc1, Diaph1, Slc25a32, Dcaf13, Sys1, Mrps33, Dbnl, Cwc25, Hps1, Ccdc15, Lmbr1l, Slc35a5, Atg3, Gmcl1, Psma6, Zfp408, Acbd5, Lamtor3, Atg5, Angel2,
Rer1, Morn1, Cog2, Ap5z1, Cep63, Anapc13, Prr14l, Mdn1, BC048403, Adipor2, Sec23ip, Med6, Gtf2f1, Wdr45b, Ppp4r3b, Pin1, Vps33b, Spty2d1, Chmp5, Bag1, Trip4, Csnk1g1, Mpc2, Dcaf6, Zfp87,
Ifnar1, Nip7, Cog8, Cnot10, Poc5, Nxt1, Ube4a, Ppp4c, Dclre1c, Vac14, Tm9sf2, Wbp1l, Sap30bp, Recql5, Rnf38, Snf8, H2aj, Sbno2, Map1lc3b, Xab2, Pet100, Ost4, Nsun3, Sirt7, Srfbp1,
Thumpd3, Hinfp, Szrd1, Nup54, Trmt2a, Ranbp1, Pigm, Actr3, Ptrhd1, Cenpo, Prpf19, Arpc1a, Nuf2, Pex2, Ltn1, Wwox, Tspyl1, Stx6, Pigf, Cript, Clp1, Os9, Rps3a1, Dnajb9, Prmt3,
Iba57, Chordc1, Wdr1, Rae1, Pop7, Wdr89, Atg16l1, Xpo5, Polh, Mrm1, Fbxo46, Gle1, Erlin2, Ddx10, Zfp512, Taf1a, Suco, Mtch1, Utp15, Golga1, Ankra2, Ficd, Fbxw7, Bms1, Tfb2m,
Cnst, Naxd, Mib2, Cdk7, Spg21, Gatad2a, Mafk, Gba1, Zc3h15, Rab8a, Copb2, C87436, Nup107, Stk16, Glb1l, Polg, Zfp865, Ppan, Rad51d, Napg, Usp8, Eapp, Nufip1, Gpalpp1, Wdr73,
Klhl18, Kif9, Arpc2, Scnm1, Lysmd1, Fyco1, Chmp1b, Topbp1, BC003965, Ubxn4, Cdk11b, Gins3, Rabif, Ppp1r10, Mrps18b, Gtf2f2, Armc7, Lcmt1, Psmb2, Naa35, Rbm34, Ippk, Zbtb17, Sf3b2, Mrps23,
Aasdh, Tbrg4, Akap8, Utp23, Spg11, Cdc34, Zc3h10, Txndc11, Polr2f, 1700088E04Rik, Dhx16, Vcpip1, Gtf2b, Aatf, Man2b2, Zc3h18, Prkag1, Ssu72, Bin3, Emc7, Lrrc51, Zfp598, Ddx55, Amn1, Slc39a9,
Nat9, Erh, Shprh, Gcc2, Tmem209, Ssmem1, Zfp317, Rsu1, Ppp1r15b, Dhrs11, Gps2, Akirin2, Ccdc9, Hspa4, Zfp869, Thap7, Vps16, Pced1a, Isca1, Cox17, BC052040, Ccdc86, Slc38a12, Tyw1, Tgds,
Aaas, Ubl5, Fbxl12, Zzef1, D8Ertd738e, Cyb5d2, Pgam1, Aopep, Kdm5c, Riok1, Cage1, Dhx8, Ebna1bp2, Cfap57, Sdf4, B3galt6, Taf7, Ciao2b, Fancd2, Emc3, Ndel1, Josd2, Txnip, Tmbim4, U2surp,
Cct4, Med17, Mycbp, Thap1, Dars2, Ptgr2, Wdr3, Sdhb, Zfp809, Noazfp, Rbck1, Ercc3, Pik3ca, Tyk2, Cstf3, Cep128, Abhd18, Pts, Tnrc6b, Arhgef7, Trmt5, Slc38a6, Riok2, Tent2, Prdm4,
Cox8a, Gxylt1, Dnajc13, Kctd13, Lonp2, Zfand3, Zfp51, Ccdc181, Zpr1, Elac2, C9orf72, Ap1s2, Opa1, BC004004, Cyb5r4, Tmx1, Oard1, Nfya, Arhgdia, Pex12, Lrrc8a, Orc4, Mbd5, Sprtn, Mff,
Exoc8, Zc3h13, Edem3, Zfp189, Mrpl50, Ddx39b, Mtmr6, Gtf2e2, Gcc1, Zfp748, Pdcd7, Tbccd1, Tax1bp1, Dnajb11, Clptm1l, Rpl38, Cant1, Ccnt1, Mul1, Faap24, Ercc6l2, Urm1, 4833420G17Rik, Uba6, Synj1,
Mark2, Pcnx3, Map3k11, Sf3b6, Uggt1, Grpel2, Polq, Prkab1, Nop14, Grk4, Nolc1, Usp36, Whr1, Dxo, Polr3b, Tmem208, Fbxl9, Ubl7, Zfyve27, Arid3b, Vps8, Naa60, Oxnad1, Dph3, Tmem39a,
Pex16, Tmem222, Elmod2, Mak16, Zfp668, Rb1cc1, Slc61a1, Tmed3, Sart1, Cep295, Llph, Atp6v1c1, Ddx52, Bcl7b, Gosr2, Sec24c, Nat10, Kxd1, Polr2j, Trmt112, Prdx5, Mtpn, Tbk1, Zfp622, Wdr53,
Fbxo45, Pofut2, Zfp787, Canx, Bloc1s4, Msra, Polrmt, Ndufa10, Eaf2, Otulin, Pcx, Rgl1, Arpc5, Senp2, Clpp, Prelid3b, Ilrun, Arpc5l, Asb1, H3c6, Pitpnb, Twf1, Surf6, Mfsd8, Abhd11,
Zfp646, Prpf38b, Eif4a3, Tmem94, Nagk, Sdhaf2, Cpsf7, Nup153, Git2, Tmem33, Slc35b3, Rab14, Ttc16, Ttc14, Ptrh1, Dctn3, Cherp, Rps19, Prepl, Camkmt, Ppp1r35, Pigu, E2f4, Abcd4, Rbm42,
Rpf1, Odad1, Cirbp, Polr2m, Nfkbil1, Atp6v1g2, Sdhaf3, Brms1, Frg1, Zscan29, Uspl1, Hnrnpm, Rubcn, Tmem175, Gak, Erich1, Tnks, Bod1l, Med4, Rps3, Snrpe, Tbc1d22a, Washc1, Micos10, Psma4,
AY074887, Snupn, Tcp1, Mrpl18, Gtpbp4, Alg14, Morc3, Pdpk1, Psmb3, Ndufa8, Morn5, Slc15a4, Upf1, Serpinb6a, Ripk1, Rabgef1, Usp38, Tmem203, Ndor1, Atp6v1e1, Smndc1, Rfesd, Fahd2a, Ubac2, Ndufaf7,
Cebpz, Gmppa, Slc25a46, Rab1a, Fam227b, Dtwd1, Dtymk, Rmnd1, Dcph1, Eif4ebp2, Ppp1cb, Rps26, Wdr74, Trappc3, Syf2, Oser1, Nfxl1, Chfr, Wwp2, Ttf1, Rita1, Ddx54, Spsb3, Rpl26, Nubp2,
Pabpc1, Thoc5, Dhx37, Zcchc7, 2310011J03Rik, Zdhhc24, Actn3, Cmc1, Fam120b, Med11, Flad1, Mis18a, Med15, Rps16, D2hgdh, Cpt2, Sft2d3, Med18, Ubr4, Arf4, Ndufv1, Sde2, Rars2, Orc3, Fnbp4,
Usf1, Nr1h2, Sgo2a, Pik3r2, Ubxn2b, Scrn3, Cirsr, Mtch2, Gar1, 9130401M01Rik, Etf1, Ccdc174, Rfc2, Snip1, Dnali1, Snap29, Pi4ka, Dhx34, Taf2, Serpini1, Pdcd10, Capn10, Dph5, Mrpl17, Tvp23b,
Use1, Tgoln2, Tgoln1, Sphk2, Rpl18, Tpr, Odr4, Epg5, Szt2, Med8, Tnfaip1, Ift20, Mogs, Slc25a16, Dazap2, Naca, Nup58, Ube3c, Fcf1, Arel1, Slc35e1, Rab5c, Cops7a, Ccdc25, Nup214,
Timm21, G3bp2, Fbxo15, Zranb2, Skap2, Thg1l, Zfp868, Rbm45, Wipi2, Zfc3h1, Thap2, Mcrs1, Pla2g6, Derl1, Ccdc97, Med7, Atp6v0d1, Naa40, Nol6, Ddx27, Smg9, Tcta, Rhoa, Ngrn, Mrpl10,
Lrrc46, Psma2, Mrpl32, Tasp1, Ift22, Zfp458, Pabir1, Pik3c3, Nmt2, Mpv17l2, LTO1, Tnpo3, Rad1, Brix1, Lypla2, Rps27l, Mars1, Tmem87a, Ganc, Mettl8, Dcaf17, Gtf3a, Usp20, BC005624, H3c7,
Rpl15, Nkiras1, Crebrf, Tubg1, Retreg3, Abcc10, Gpank1, Csnk2b, Uso1, Yipf2, Timm29, Mad2l1, Rundc1, Ptges3l, Dcp1a, Cybc1, Ccz1, Tsga10, Morc2a, Rbm17, Atr, 1700065D16Rik, Mat2b, Rplp1, Psmc4,
Commd4, H2bc9, Cct8, Rnf115, Polr3c, Ttc1, Eif3a, Lrriq3, Fpgt, Eri1, Ino80c, Tmem115, Ccndbp1, Wasl, Spink10, Fbxo38, Atp2c1, Togaram1, Klhl28, Kif3b, Copg1, Stk4, Coa4, Cacybp, Rrm1,
Snu13, Borcs5, Gabpb2, Uba52, Dnttip1, Mon2, Pigh, Daglb, Pole4, Chmp2a, Mief1, Pisd, Micu2, Nup133, Trappc11, Rwdd4a, Mknk1, Lrrc59, Exoc2, Prpf6, Ythdf2, Hspa14, Cdnf, Parn, Phb2,
Emg1, Chd8, Cox7a2, Ostm1, Arih1, Txndc9, Eif5b, Fam32a, Exoc7, Pip4k2c, Cyb561d1, Mdc1, Prr13, Cmtr2, Commd6, Ubap2l, Ltap1, Spata33, Chmp1a, Stk40, Wdr43, Mzt2, Ints4, Rnf181, Lrrc61,
Coa6, Bcl2l13, Tmem129, Tacc3, Egf, Mrps26, Nabp1, Pbdc1, Hsp90aa1, Nmt1, Dazap1, A130010J15Rik, Srsf2, Mfsd11, Dcaf1, Tango2, Rps6, Rps7, Myo9b, Haus8, Zfp120, Nek4, Cfap36, Ints3, Gstm4,
Nsrp1, Fbl, Ssbp1, Nr2c2ap, Caap1, Selenos, Scfd2, Nudt16, Acox3, Kctd5, Cbll1, Zfp953, Srpra, Foxred1, Ska3, Mrpl57, Pcgf1, Katna1, Med27, Exosc6, Ssr3, Akip1, Psmc2, Rps27rt, Rab13,
Serp1, Eif2a, Ssna1, Anapc2, Hemk2, Aggf1, Cyrib, Tubgcp3, Mcl1, Zfp688, Wdfy2, Eif6, Rbm19, Actb, Gmeb2, Stt3a, Plbd2, Ppp1r21, Itgb1bp1, Cpsf3, Dnaaf10, Pyroxd1, Pno1, Mbd3, Trmt61a,
Ric8a, Bet1l, Inpp5k, Inip, Tln1, Creb3, Stxbp2, Yipf5, Dhx9, Pibf1, Dis3, Ttll1, Zkscan1, Tbpl1, Rpe, Daxx, Ppme1, C2cd3, Arfgap1, Sf3a2, Plekhj1, Mms22l, Fdxr, Mettl23, Lrrc45,
Cenpx, Ap1g2, Otub1, Pus1, Gspt1, Sap30l, Tdp1, Efcab11, Atp9b, Ube2q1, Ccdc61, Flywch1, Tomt, Lamtor1, Psmf1, Zfp729a, Tada3, Arpc4, Mmgt1, Fis1, Wipf2, Tsc22d4, Mrpl49, Fau, Supt4a,
Fadd, Lsg1, Rrp9, Ppp6c, Parp3, Klhl20, Zfp84, Rab11fip2, Rnf4, Nprl2, Cyb561d2, Wdr4, Ppp1r11, Vamp3, Mettl6, Eaf1, Ubr7, Mrps9, Gon7, Gm20604, Shkbp1, Ppwd1, Cenpk, Fam98a, Snx3,
Tedc2, Ccnt2, 3110040N11Rik, Pcf11, Nop58, Rnf10, Dnajb6, Ube2d3, Tex10, Actr2, Nsun6, Strn, Mon1b, Pigt, Isy1, Orc5, Styxl1, Mdh2, Ppp6r1, Cltc, Commd9, Sft2d2, Snd1, Kat7, Ergic2
